# overnutrition

Organism: Homo sapiens
Source: Harmonizome dataset GWASdb SNP-Disease Associations
Set type: disease
Association: gene-disease associations by manual GWAS curation
Measurement: genetic association by data aggregation from genome-wide association and other genetic association studies

Updated outdated UMLS CUI. (Human Disease Ontology, DOID_654)

Genes (2121):
CDH13 FADS1 BCHE APOC1 HNF1A FTO CETP ADIPOQ LIPC APOE GCKR APOB MCM8 APOA5 TMEM150B IL6R LPL CMIP NECTIN2 PLTP TOMM40 ZPR1 BUD13 TIMP2 RSPO3
UIMC1 LDLR POLR1HASP TFAP2B PCSK9 SIK3 CRP GNL3 PBRM1 G6PC2 BDNF TBX15 MLXIPL PEPD LEPR ACKR1 TMEM258 ABCA1 SH2B1 ATP6V0A2 ZNF664 HELQ PRIM1 BRSK1 FAM107A
APOC4 MAP2K5 FADS2 TBL2 ABI2 KNG1 ADAMTS3 ST6GALNAC3 NRXN3 DNM3 RAPH1 CELSR2 BDNF-AS HNF4A RHBDL2 GALNT2 ANKRD28 ADAMTS9-AS2 QPCTL PRRC2A DOCK4 MARCHF1 LIN28B LPA ARL15
RNPEP NLRP3 ZNF483 RORA FSTL4 NTAN1 NCOA5 AOPEP ASH2L DOCK7 TLK1 GIPR ST6GAL1 MYRF TNNI3K ABCG8 ADCY3 RXRG SLC39A8 SKOR2 CYP20A1 LOC157273 LINGO2 LRP1B LOC100506403
POLG EIF4A2 NBEAL1 HMGCR MTCH2 FNDC4 ZC3H4 APOA1 POC5 PPP4R3B DLG4 CARF CPT1A SYCP2L GNAT2 CDKAL1 TRIM66 SLC22A2 OFCC1 SMOC1 ICA1L RGS6 ZNRF3 CADM2 LDLRAD4
WDR12 SNX29 HIVEP2 PDE3B ATP2A1 NR1I3 KIAA1217 RBMS2 NMU LPAL2 CAMK2B ARHGEF3 TDRD3 CCDC85A TREM2 KCNQ3 BAZ1B ASIC2 DPP10 ABTB3 EDC4 BCAM KCNMA1 PRKCH OASL
NISCH IZUMO1 COL23A1 CAMK1D PAK5 EXO1 BBX MTIF3 NLRP11 SBF2 GPN1 NR1H3 STAG1 RNF150 PARD3B C12orf43 STARD13 BTNL2 WIPI1 HLA-DRA PLG CPEB4 SPATA31H1 PACS1 DCHS2
STK33 ETV5 SLC22A3 POLK HOXB5 BCL7B RMST RNF152 COBLL1 ZNF512 JMJD1C CBLIF SELE CRTC1 FAIM2 RABEP2 LCT R3HDM1 GAB2 FGF21 MCM6 MDC1 ZNF568 PAX5 HS6ST3
SEC16B BEGAIN APOC3 SIDT2 LOXHD1 PAFAH1B2 TRPM3 MGLL LHX2 PTPN2 RBM6 RPTOR WHRN RAB3GAP1 ABO CDH18 GRIN3A DNER REEP3 SLC12A3 METAP1D RREB1 TSEN34 KLHDC8B NUDT3
MATK ZZZ3 NLRC5 SPTSSB ADCY9 CTSS NCAM2 MTNR1B MBOAT7 SMARCA4 CTNNBL1 GPRC6A RASGEF1A CARD9 EFR3B ARHGAP11A NUSAP1 COL4A1 KDM3B TMEM229B MIR99AHG PKHD1 NCAN ARHGAP10 CHRNA3
PHF21A GCH1 MPRIP GREB1 PCSK2 CCDC77 PAX6-AS1 KPNA3 KLKB1 ABCB11 KCTD10 ADGRD1 DNAH11 DNAH10 IGFBP5 MOXD1 PATJ EEFSEC AKT3 CDH4 ZNF446 FCER1A MTMR9 NUTF2 LDAH
ANO10 DENND1A RBFOX1 ITGBL1 RABL3 SLC8A1 OLFM2 BABAM2 CCK THOC5 UGT2B7 BANP HMGA2 LRBA SUGP1 PNP NR5A2 NPC1 C8orf34 AGMO SCNN1A MDGA2 ADGRA2 SLC14A2 ECE2
TBCE DLGAP1 PDGFRL GMIP CCR3 PCDHB2 TPH2 CWC27 CCND3 GPC5 GPC6 TAF4B AUTS2 HBBP1 CYP19A1 ZBED8 TENM4 UMODL1 SOX6 OPCML PYROXD2 RSU1 SAMD13 TIMD4 RBKS
SPOCK1 LMNTD1 DCC CAMK2A TAFA2 FARS2 SGCZ SLC44A4 SEMA5A ERBB3 LOC100129620 PLA2G4A TLE4 AHNAK PBX4 IL22RA2 CACNA2D1 BACH2 MVB12B RYR2 USH2A GRM8 TTC28 LHFPL3 PCDH9
CSMD1 TCF7L2 ACMSD ITPR1 C16orf96 LOC146513 GDAP1 KCNQ5 ATP10A WWOX RICTOR SLC29A3 PRM1 TSHR SPOCK3 WDPCP MACROD2 LNPK LRRN4 DSCAM CLEC16A MGMT FBXL7 MYH11 MATN2
SOX7 RYR3 MRPS17 GLIS1 ANLN TNR SV2C XKR6 NKAIN2 IGSF9B SHANK2 DYNC1I1 SIPA1L1 NOTCH4 ANAPC4 DAPL1 SLC4A1 MAD2L2 SLC22A23 C2CD4C ALPK1 EDIL3 PLEKHS1 B4GALT4 KMO
NAP1L1 IFI16 MIR31HG CEP72 PPP1R12B SPTB SLC39A11 BMP2 NMNAT2 CCDC33 CHL1 CACNB2 EML6 NINJ1 CNTNAP2 SERPINA12 SEPTIN4 NR3C2 ICA1 PAK6 TACR3 ITPR3 KCND3 TUBGCP6 ROPN1L
SLC7A10 TOX RFK PRKAG2 TMEM154 SORBS2 NALF1 OSMR GATAD2A PPP2R3C LMX1A GUCY1A2 ACTR1A MSRA PDE10A PCAT4 MYOM3 SLC12A4 PVT1 DNAJA3 THSD7A LOC100507258 IRAK3 GCNT1 CCDC169
GTF3C2 GC MGAT1 FMN2 MAST4 SCG3 EPB41L4A FRMD3 EIF2AK4 SCG5 RIMS4 CLNS1A NOX5 TRAF3IP2-AS1 DDX60L SLC36A4 MIPEPP3 ANKS1B ASTN2 ADCY5 CEP120 FUT2 EPHA6 SRSF10 EXT1
MAML2 TSBP1 CDH12 WDR49 GLRX5 AP4B1 MYO3B FOXP1 MBOAT1 CSAD MAPK15 DTX2P1-UPK3BP1-PMS2P11 MAEA MXD3 KCNH5 ALLC LINC01621 SHISA6 MICA PVALB TENM2 TMC2 MYO10 TMEM82 RTN4R
B3GALNT1 DCTD IQCH TP73 FLJ32955 KIRREL3 PLEKHG1 FSIP1 SPAG16 PKNOX2 SNRPN NRF1 SGK1 HAPLN1 FGGY TMEM178A DENND3 ARPC2 IL1RN AATF PKD2L1 NTM PDE4D BTBD8 GALNT18
SYNE2 CA13 CACNA1C SH2B3 PTPRD MED13L AFF1 F13A1 COL24A1 QTMAN WARS2 GCLC CEACAM22P EGFEM1P EXOC4 BMPR2 STAB1 PCDHA9 GAD2 FAM177A1 CCR2 CCDC88A TRIM63 SYT1 SAMD4A
EEPD1 DMRT1 DOCK8 TRAPPC9 CEP112 NUP153 SORCS2 CCDC27 PLGRKT RPS6KB1 PKHD1L1 NSUN2 HMOX1 LPP FLJ45872 ADCYAP1 MYO16 RHPN2 WDR59 TACC2 NCKAP1L HERPUD1 ARHGEF10L CRCT1 TIAM1
SLC25A48 DYNC1H1 UNC13C PKP2 CYP2E1 NIPSNAP3B POM121C COLEC12 LOC284395 KBTBD11 LRFN2 TLE1 TFPT DSCAML1 ESR1 CRACR2B S100P MAGI2 ANO2 PARD3 PTPN22 RSBN1 PHTF1 MAGI3 PEMT
SP140 EXD3 CUBN PMS2P3 TICRR RASGEF1B ITPR2 CLDN23 EIF4E3 SLC24A2 PARP4 NELL1 HLA-DQA2 TWF2 LOC100507002 PTPRG F3 TGFB3 NTNG1 PDLIM5 HTR4 RBFOX3 BDH1 VWDE TUBD1
SRPK2 ABI3BP MBNL1 PLXND1 PIGZ MTOR CARD8 CASC15 CLVS1 ANKDD1B KIAA1958 CTNND2 LTBP1 NACC1 SORBS1 ADSS2 ADCY2 UBXN11 MYO15A AGAP1 FBXO47 RARB UBE3A OTUD7B LAYN
EHF EBF1 ACD TM9SF2 SMYD3 IL1RAP LRRFIP1 CFAP299 PSAT1 TCF4 FBN2 TBXT SLC28A3 TJP2 MDFIC MARCHF6 DEUP1 PDZD2 ZBTB46 NIBAN1 XDH DUSP29 KLHL36 BICD1 DLC1
ORC3 PPM1H ASZ1 CBS ANO3 GTF2B DPP4 SLC35A1 WDFY4 SCFD2 HPS1 CD96 FGF14 FMNL2 SLC66A2 MAP3K4 RAP1GDS1 TCERG1 DARS1 DCLK1 SOS2 KCNMB2 MYO3A STON2 KCNIP4
RNF43 ACOT11 PTPRR PLOD2 KLHL29 RNFT1 ATXN1 APOC2 ANKRD36 THBS1 PFKP KDM4C DIRAS2 NPM2 UNC5C LHPP ZFHX4 CLYBL RFC5 RAD51B HDAC7 GABRB1 ARHGAP24 ACBD7 AK8
RHBG ZNF536 PMS1 SGIP1 CRYBG2 RANBP17 TSC2 DPYSL5 ZFAT RFTN1 CA8 CRYL1 CEP152 SLC15A5 DSTYK PSD3 SLMAP PPARGC1B ABCC9 SRL FARP1 SLC22A8 IFNGR2 HR ZNF585B
BRAT1 TPTE2P1 PANK4 TMOD1 LYPD6B LARGE1 LMX1B CERT1 SMARCAD1 MRPL52 EP400 LDLRAD3 ASB18 ASAP2 NPAS3 TNRC6B GPR151 SHLD1 PTN MKLN1 NEDD4L SLIT3 SAMD4B CAMK4 TPRG1
KSR2 NEB AKAP13 IRS2 ANTXR1 ST3GAL1 CYP2B7P AASS LY86-AS1 GPATCH2 ABLIM1 LRRC7 LRP8 FAM209B RHOT1 CACTIN KIF6 EVA1A TRAPPC12 ANKAR ECE1 FCSK CFAP95 HECW1 RADIL
ITPKB GALNT13 AGBL1 TEX35 GRIK1 HMBOX1 KIF1C SLIT1 LOC150935 CELA1 PKN3 BACH1 COX15 TGFBRAP1 NDUFA8 ANKRD16 CC2D2A RNF44 EDEM3 PKMYT1 TREX1 PI16 KLHL32 ELAVL4 KLHL31
STXBP6 POLD1 PHTF2 PILRB SP110 CADM1 MAGI1 IL10RA HDAC4 ATP12A ADARB2 ALKBH5 ARGFX TSPAN5 PID1 MOV10L1 TTC7B CNTNAP5 DDB2 SYN3 ZNF385B SLF2 SPPL3 XYLT1 B3GAT2
ILF3 ANKS1A KCNN3 PEBP4 NIPBL ADORA3 HDAC9 RNFT2 URGCP-MRPS24 NAV2 PCF11 PRKG1 MGAT5 BCAS3 TMEM45B UBTD1 GIT2 MPP7 FAM110A ENTREP2 TRUB2 ATP8B3 JDP2 BICC1 TPRN
NKX2-1 SLC25A2 GSG1L SMG6 SGSM2 GCN1 USP34 AGAP3 GBX1 CUTC CDH2 LINC02898 TSPAN2 GLIS3 ERC1 DPT PSPH OSBPL3 E2F3 ZFHX3 ELMO1 ENPP2 NRXN1 LDB2 IGF1R
PHACTR2 IPMK STIM2 MTUS2 BAIAP2L1 TMED9 FHDC1 NOX4 CTNNA3 TGFA PALM2AKAP2 MRPS22 DLG2 ETS1 KIRREL1 RASEF NLRP8 ADAMTS14 NCEH1 LEMD2 TTLL7 DCP1B GRIA1 SLC30A8 PAX7
UNC13A KCNB1 RAB17 NXPH1 SQOR SLC6A5 ECT2 SLCO3A1 RPS14 HCN4 NAV1 PTPRN2 VSIG10 MYB ODAD2 GRID2 LOC728323 CD38 CMTM8 SAXO1 ZNF695 SHOC1 PDSS2 RSBN1L LYRM4
OTULINL MARCHF5 ILRUN NTMT2 UVSSA C10orf90 AGPAT4 SLC66A1LP BHLHE22 CCDC13 PREX1 IFT43 SPECC1 DST FREM1 CNTNAP4 RGS7 HPSE2 AFAP1L1 KDM8 SCRN1 FLJ33534 CRTAC1 SMAD6 PUM3
OR5T3 RORB ZNF470 GMDS PIP4K2A MYCBPAP TBXAS1 ADGRV1 METTL15 ZNF804B LOC100507053 MYO1B TCFL5 RLN3 NOS1AP CCDC69 TRPC4 CYB561D1 DHX57 ADAMTS2 RBBP6 PLEKHG6 PLPPR5 FAM218A CD46
CUL9 CFAP77 FYB2 BDP1 SEMA3A SEPTIN11 CNTN6 LMTK1 SERPING1 CEP85 CREBBP AMBP HOXB3 RARS2 KALRN HIGD1A PNRC2 VAV3 GABRA4 NDRG2 MIEF1 IPCEF1 RP1L1 TMC1 GCK
GNAS ECHDC1 FMO9P PAX6 CEP164 GALNTL6 BANK1 FBLN5 WWC1 DDX20 PPP6C FRMPD1 SOX5 BCDIN3D NOD1 VCAN ATR RPS6KA5 ADPGK ERG GRK5 SYCP1 PLXDC2 CCDC88C DLGAP2
DAPP1 FRY PRKAB2 MYRIP FAM20B DIO1 PRR16 SEC14L1 ADD2 AADACL4 LOC343052 POLR1D ERI3 MEGF11 CENPM CDC7 FLNC EYA2 PHF20L1 TFEB ITPRID1 CCSER1 UST PRDM5 PLXNA4
TUT7 GZF1 KPTN FLJ46010 TNFAIP8 KCNAB1 DAB1 ADRA1A SPATA17 SV2B DPYD TRIOBP FEZ2 KMT2E SENP6 FAM178B SLC44A5 IL6 KCTD16 CRHR1 PINX1 AARS1 PLA2R1 WLS COL27A1
KANK4 GARRE1 PCDHB3 MYO6 FRMD4A SLC7A2 ASIP TTC32 MVK ARMS2 UBASH3B ABCA4 CYFIP1 OR7G1 MED27 EBF2 NMS SLC39A12 DDO NALCN CNTN3 BRD7 FLVCR2 LNX1 PRICKLE2
SLC35B4 AHCY SLC9A9 COL4A3 SH3BP5 DHRS1 GRIK4 RALGPS1 MS4A3 INIP SLC39A1 OXR1 HAS3 SYNPO2 SMCP BLTP3A PNPT1 CPEB3 SYT14 NKAIN3 TMEM92 CHN2 PKIB OSBPL9 INKA2
CTNNA2 CCDC122 IQSEC1 ALDH1L1-AS2 SRI CDHR3 THSD4 KCNJ9 AFAP1 KLF7 KCNK2 FOXN3 KCTD1 PCDH7 PTK2B SHISAL2A UBE2J2 LRRC4C MCTP1 TRIM29 ABCA13 FHIT OLFM1 AKAP12 CDKL1
EPAS1 IL12A UBE2G2 SCML4 FER TRDN ADGRB3 GRIN2B SARDH SSTR2 NRG2 LOC100506944 GPR39 LRRC71 LOC339666 RRAS2 SCUBE1 MAN2A1 DYNC2H1 TBC1D1 LRRC4B CCBE1 NEBL KCNQ1 CNTN5
SLC44A3 NBEA ALOX12B ITGB3 IQGAP2 ANGPT2 YIPF5 ABCC5 PODXL PCNX2 CADPS IRF6 CHI3L2 LHFPL6 ZFHX2 GATAD2B CSMD2 HHIP FAM53B ATL1 CRIM1 SPART TANC1 KDSR SFSWAP
PDCD1LG2 FEM1C PTCHD4 MTMR7 GRID1 FYN CATSPERB ZFYVE28 EXOG FAM174A ELSPBP1 GUCY2GP PHLDB2 PTK7 DNAH6 HEG1 MAML3 CLEC3B ZNF71 ZNF415 SLC25A26 NPHP3-AS1 NCKAP5L CACNG2 FANK1
CACNA2D3 PCGF3 GRK3 NCKAP5 DAAM2 DHX32 CSMD3 GLIPR1 DPY19L2 PLB1 LEMD3 ISM1 CDK8 CNOT6L IL38 MYH15 BCKDHB ZMIZ1 DGKH CYP4F11 ABL2 PACRG ITGA11 MMP17 KRT76
VAV2 DAZAP1 TOM1 OTOF SPEF2 TMTC1 SIM1 ALPI ALCAM TMEM14A TFDP1 PITRM1 STPG4 IMPG1 WFS1 RNF13 NDUFAF1 LMO7 BNC2 CEP128 CXXC5 BMERB1 ST8SIA1 ZNF599 ING3
ITGAX SDCCAG8 MED20 HLA-DQB1 PBX1 ARVCF MATCAP2 TKT MAPT SEC14L5 DENND4C TGM1 SULT2B1 MTSS1 ACOD1 CDH9 ROR1 RBM47 ZNF385D IGF2R CFAP61 SULF1 ANKRD44 LINC00507 SEMA6D
PTPRM CTSC SEZ6L MS4A14 RHOJ TTLL5 GIMAP7 TRPC7 DRC8 DYNC2I1 CYB5A C4BPA RALA AVEN DERA KIN CNGA3 LRRC41 IKZF3 SPARCL1 EME1 SRGAP1 ATXN7L1 GFRA1 UTP25
SMAD7 CAMK2D ZDHHC21 PLEKHA7 ASB4 L2HGDH PRDM2 DNAH7 COL2A1 NLGN1 VSTM4 RIT2 KRR1 HAPSTR1 B4GALT6 AGPAT1 CCDC3 BRINP3 FOXO6 GRIA3 FAM13A NAALADL2 LRMDA SRPK1 SOBP
LRRC31 LMTK2 GABPB1 ADCY4 KLF12 BAIAP2L2 MCTP2 SYNE3 CNTN4 PAMR1 RPL3L DHRS12 KIF5B UNQ6494 DIP2C PALLD AFF3 EVC2 QRICH2 EPB41L3 INMT-MINDY4 PCP4 NFKB1 LOC339622 NOVA2
PROC SH3PXD2B PKN1 MYO18B TTLL11 ABCG5 ELAVL2 TBC1D23 FBXO17 IFT25 NOL4 PDE11A CTXN3 KIF13B PFKFB2 NFATC1 PIK3C2G CLASP1 CD22 GASK1A DOCK1 LYN LVRN LINC00466 SYBU
PCYOX1 CRACD NME8 SMARCA2 DIPK1C ADAMTS17 CELSR1 LOC100507443 AGBL2 FLT1 LOC440704 ANKRD60 ASCC3 CTSD OR51B5 ZNF521 ITGB8 LOC646626 GRHL1 SFMBT2 CAMTA1 APBB1IP LOC100129345 ACOT13 GDNF
MR1 LOC100128242 KCNT2 INTS9 NFIB CDKN2D NIPA2 ELP4 AAMDC LRRC42 ADAM12 LDB3 BMAL1 MICOS10 HNF1B AK5 MYO7B SLC22A1 ZBTB44 FAM135B TDRP MTMR2 MEF2C ALB PDE8A
STON1 ARFGEF1 FOXP2 PPL STRA6 WNT9A RCAN2 PPP1R37 IMMP2L VIPR2 WDR64 GET3 TGIF1 ECT2L KLHDC4 KAT14 NCAPD3 EPHA8 SCARB1 CDA AMPH CAPN13 LPAR1 ADTRP ALK
GPR183 SPNS2 PTPRT KCTD15 HSPA12A STOX1 NEO1 ARL5B GSTA5 CGNL1 CREB5 THRB NRG1 VWF FBXL17 HAGH WTIP PLEKHG5 NT5DC4 C5orf46 DNASE2B TEKT5 GCSAML TBC1D9 AARS2
SORL1 PNLDC1 PRKN ATP8B1 RUNX2 MAP2K3 ANKRD42 SEPTIN9 XRCC4 LOC158435 OPRM1 DGKE PADI2 DICER1 ULK4 RBBP5 TMEM108 ARHGAP8 PDYN ATL2 LOC100507175 PNPLA1 TAF15 LAMA4 TM4SF4
CLEC17A TRIM42 ARID1B SLC6A6 C5orf63 SNX25 FCRL1 CHD1L GALNT10 PIGN EPB41L2 NR2C2 GOLGA5 ADAM22 ASXL3 GPM6A ZFC3H1 TBC1D22A ADAMTS15 KRI1 LOC100505474 SLC20A2 VWA8 NUP160 HAVCR1
COL22A1 SORCS1 JAKMIP1 TMEM181 CDIN1 SPAG9 LOC100289495 CDH5 IQCJ JAM3 NUP85 EYA4 DMAC2L CDH23 RFTN2 C10orf105 PDE8B LYST ZGLP1 ARHGAP22 SLC14A1 COL19A1 CMKLR2 PTPN9 VIP
SIPA1L2 ERBB4 SDC2 SIRPA LOC284661 PP13004 RSPO2 C4BPB WDR70 GP6 ARHGAP26 SLC1A3 SYN2 CHCHD5 SLC39A10 NPTN CXCR6 SUMO3 SCGN ENDOD1 FGF2 C11orf24 MEIS2 KCNN2 STX8
SPIDR LUZP2 PRKDC KIAA1614 TMEM81 SMYD2 LOC100507195 PTPN5 ROPN1 COL13A1 KRT81 GNA14 NUDCD3 GRM5 SHB WDR86 SYNPR LINC00550 MAP3K9 PCSK7 FBXO32 RELCH ABCC6 TAS2R8 BTG1
LRRC32 MCF2 LMBR1 LINC00299 FRRS1L TTBK1 AQP4-AS1 LINC01630 PROX2 TRMT9B MORN1 CELF4 MMS22L KCNK10 CLDN16 MRAP SDK1 SLC2A13 TINAG NGEF XRN1 IGSF21 RNF144A LINC00486 FLJ39080
SLC35F4 AOAH SLC25A51 ZNF100 ELF1 VGLL4 CAMKMT DGLUCY FAM149A ROBO2 TMEM132D TTC39B ATG7 LPGAT1 STON1-GTF2A1L DCTN6 FOXK1 DLX6-AS1 CSRNP3 OSBPL10 TSPAN18 MYH16 TSN SEMA3E PSMD9
RAB28 GRM6 IPO7 LDLRAD1 CFAP91 NSMCE2 ZNF417 BIK RNF220 PRICKLE1 PYROXD1 KIF13A ZNF610 GRHL2 TCOF1 HSD17B3 UNC79 PLCZ1 GYPC SHROOM3 PRKCB GTF2E2 PDCD6IP SNX30 VTA1
MMRN1 TYSND1 SMTNL2 KCNK16 DLGAP4 MMP24 CA6 OPALIN DGKB ENPP5 SYNDIG1 STEAP1B CANX LOC100506393 RNF157 NDUFA11 WRN DPF3 CATSPERE UBXN8 KCNB2 PPFIA2 TOX3 ADAMTSL3 SLC39A7
RANBP3 PCSK5 LRRN2 HHAT SCAPER LINC00290 DNAH8 CD2AP NOM1 ALDH18A1 USP22 TAS2R10 THSD7B MACO1 SH3GL2 TMEM245 HDC TMEM255A PRDM15 HCRTR2 CUEDC1 STK32C FMO5 NEDD9 DTNA
TLR7 PARD6G ZRANB2-DT KCNJ6 WASF1 SUCLG2 CDC40 IRF4 ABCC4 PDCL3 SPATA4 ZNF454 ANKRD31 PLAGL1 RAPGEF1 SSBP3 RASGEF1C TBC1D15 DPEP2 CDK15 STAM2 OR1N1 ELF3 EXTL3 ABCG1
PTGFRN LRRTM4 MYT1L AAA1 MTHFD1 UBE3B ARHGAP15 SLC38A12 SPATA18 NDFIP2 COL6A5 CSF1R DGCR2 GGCX SUGT1P3 HPD NAALAD2 ST18 GRB10 ZNF420 MKX NRP1 SP4 ABHD17C MSH6
FERMT2 XPR1 LOC100506371 NFYC RNF26 LINC02901 MAL VAX2 GMEB2 SAXO2 TRAPPC13 SH3GL3 ADAMTSL1 CEP55 TANGO2 CFAP251 NEK7 KCNH7 PUS1 PPP1R36 TCF12 MTCL1 CYP3A7 LRRK2 NUF2
ZGRF1 MCHR2 CACNB4 LINC00548 MFRP PPP5C MYH9 PHACTR3 NCOA3 AGBL4 ADCY8 TDRD5 ASPH ADGRF5 TGFBR1 STK35 PPM1L AKR1C8 PRKCE LOC100505835 ZNF532 MCC CA12 TEX14 GRM7
NUAK1 CASZ1 ATP6V1B1 NEK2 LOC100133207 BACE1 NOS1 ZNF365 FAH MS4A4A HIP1 POGLUT1 RAI14 DHX38 PIGK SLC7A1 SETD1B NRG3 C3 TTF2 PRIMPOL IP6K3 MAGEB16 ERMP1 FXR1
IL33R DAB2IP CLN6 REPS1 ANO5 ZFP69B SPN RAMP1 PDGFD UNC5D LARP7 TRIM5 HLA-DPB1 GHRHR FREM2 UBE3D DISP2 MAP2 PTPRF LOC100506869 DBF4 TC2N TRPM1 GABRG3 IGFBP1
HOXA-AS3 CTNS RECQL TBX5 KDM4A BTRC DNM2 HEYL IQCE C18orf63 AKR1C3 DAPK2 PRKAR2B STAP1 NCOR2 TBC1D14 ARHGEF7 TRAP1 ZNF418 SLC5A9 ATP8A2 IMPA2 LOC100288866 PURA FAM114A1
LOC643542 HOGA1 SNX19 SHC4 SLC22A16 SLCO6A1 ZNF664-RFLNA PDE1C OCM TMEM132B PPM1A HK3 CCDC136 F7 IL5RA SLC46A2 TLN1 ZNF280D EML4 CLN8 PRPF31 TXNL4B PICALM CTBP2 LOC100507065
ACSL1 CCDC102B GLTP DBNDD1 INSR EXOC2 ZW10 EPHB1 PNLIPRP1 ENOX1 RNF130 GRM3 FCRL3 PANK1 DNAJC27-AS1 LYRM9 CHCHD3 PGM1 DNAJC27 MLLT3 RPS6KA2 ZNF623 TOPAZ1 FANCF SPTLC3
SPRING1 VLDLR ZNF569 CHST11 RAP1GAP CST5 ACTN2 SMAD3 C16orf46 DKK3 MAP3K21 PCDHA1 DCDC1 CCDC73 SHPK AXDND1 GLCCI1 MSI2 TTLL6 OTOGL PADI1 GYG2 AKAP6 COTL1 CKAP2
CECR2 ARHGAP31 LRRC8C KCNIP1 MEST IL1A CD9 CCDC14 VWA2 TARS3 TRA2A PALD1 NUP88 MYO1E STPG2 NEURL1 TPM2 SH3PXD2A CENPO SLC12A8 CHRM3 STK31 SCARB2 TNC LOC100128398
EFCAB11 NGF MRPL46 THUMPD3 MRPS11 STX18 ANKRD55 NLRP5 CD200R1L RAD52 RPGRIP1L APCDD1 HADHB LCAT RIPK4 IVD TTLL9 TNFSF10 STAB2 CYP39A1 ZBTB20 GALK2 KLHL12 SLC35F1 VSX2
GSTA4 PLCB2 IL7R ENPP6 ZNF606 LINC00303 POMC RERGL PGGT1B NETO1 LOC730102 RABIF HP SERPINB8 MANSC1 FSTL5 EGF SLC45A4 WNK1 LYPLAL1 EIF4ENIF1 CA10 POU6F2 PDE1A TBX1
RIC8A TMEM163 KIAA0930 ANKRD20A8P SLC22A24 SLC2A1 ATXN2L CCDC112 PDE5A CLHC1 TUFM PEX6 MEP1A SEMA6C JPT2 P2RX5 SHISA9 CACNA1E EPRS1 PPP6R3 NFAM1

Link: http://jjwanglab.org/gwasdb/gwasdb2/gwasdb2/go_trait/DOID:654
